microRNA set: AADN04012884.1
Species: Gallus gallus
Database: miEAA, miRBase Chromosomes mature

microRNAs (2):
- gga-miR-7478-3p
- gga-miR-7478-5p
